Organism: Gallus gallus
Source: miRDB v6.0
Method: targets predicted by MirTarget, scored from 50 to 100; a score above 80 is most likely real

Predicted targets, score 80 to 90 (33):
- ADAMTS17 (ADAM metallopeptidase with thrombospondin type 1 motif 17)
- AGAP1 (ArfGAP with GTPase domain, ankyrin repeat and PH domain 1)
- AMER3 (APC membrane recruitment protein 3)
- ARHGAP33 (Rho GTPase activating protein 33)
- ATP8B3 (ATPase phospholipid transporting 8B3)
- FBXW7 (F-box and WD repeat domain containing 7)
- FYCO1 (FYVE and coiled-coil domain autophagy adaptor 1)
- G3BP1 (G3BP stress granule assembly factor 1)
- IRF2 (interferon regulatory factor 2)
- KIF13B (kinesin family member 13B)
- LOC426193 (tetratricopeptide repeat protein 38)
- MAGI2 (membrane associated guanylate kinase, WW and PDZ domain containing 2)
- MASP2 (mannan binding lectin serine peptidase 2)
- MGLL (monoglyceride lipase)
- NAA25 (N(alpha)-acetyltransferase 25, NatB auxiliary subunit)
- NFYA (nuclear transcription factor Y subunit alpha)
- NXNL1 (nucleoredoxin-like 1)
- PDZK1IP1 (PDZK1 interacting protein 1)
- PEMT (phosphatidylethanolamine N-methyltransferase)
- PRDM11 (PR/SET domain 11)
- PRICKLE2 (prickle planar cell polarity protein 2)
- PXDNL (peroxidasin like)
- RARS2 (arginyl-tRNA synthetase 2, mitochondrial)
- RNF145 (ring finger protein 145)
- RPS6KA3 (ribosomal protein S6 kinase A3)
- SAP130 (Sin3A associated protein 130)
- SPATA2 (spermatogenesis associated 2)
- SSPN (sarcospan)
- TM4SF18 (transmembrane 4 L six family member 18)
- TNFSF8 (tumor necrosis factor superfamily member 8)
- TNR (tenascin R)
- VASH1 (vasohibin 1)
- ZHX3 (zinc fingers and homeoboxes 3)

Predicted targets, score 90 to 100 (5):
- EBF1 (EBF transcription factor 1)
- EDA (ectodysplasin A)
- FBXO11 (F-box protein 11)
- GCHFR (GTP cyclohydrolase I feedback regulator)
- PRDM6 (PR/SET domain 6)

Transcript models since retired from RefSeq, score 80 or more (25):
- XM_004938087
- XM_015275687
- XM_015280212
- XM_015282878
- XM_015287191
- XM_015287192
- XM_015287193
- XM_015292263
- XM_015292264
- XM_015292274
- XM_015293737
- XM_015293738
- XM_015293739
- XM_015296632
- XM_015296633
- XM_015296683
- XM_015296684
- XM_015296685
- XM_015298937
- XM_015298938
- XM_015298944
- XM_423746
- XM_425517
- XM_425704
- XM_426509

microRNA: gga-miR-1683
